# protein phosphatase type 2A complex

Organism: Mus musculus
Source: miEAA, miRPathDB GO Cellular component mature

microRNAs (2):
mmu-miR-291a-5p mmu-miR-291b-5p
